# Meckel syndrome type 1

Organism: Homo sapiens
Source: DisGeNET, curated associations
Class: Disease or Syndrome

Associated genes (18):
- MKS1 (MKS transition zone complex subunit 1): score 0.80; CTD, GENOMICS_ENGLAND, UNIPROT; 7 papers
- CEP290 (centrosomal protein 290): score 0.40; GENOMICS_ENGLAND; 2 papers
- TMEM67 (transmembrane protein 67): score 0.40; GENOMICS_ENGLAND; 4 papers
- RPGRIP1L (RPGRIP1 like): score 0.37; GENOMICS_ENGLAND; 1 papers
- CC2D2A (coiled-coil and C2 domain containing 2A): score 0.37; GENOMICS_ENGLAND; 1 papers
- B9D1 (B9 domain containing 1): score 0.34; GENOMICS_ENGLAND; 3 papers
- TMEM231 (transmembrane protein 231): score 0.33; GENOMICS_ENGLAND; 2 papers
- TXNDC15 (thioredoxin domain containing 15): score 0.32; GENOMICS_ENGLAND; 1 papers
- TCTN2 (tectonic family member 2): score 0.32; GENOMICS_ENGLAND; 2 papers
- B9D2 (B9 domain containing 2): score 0.32; GENOMICS_ENGLAND; 2 papers
- TMEM216 (transmembrane protein 216): score 0.31; GENOMICS_ENGLAND; 2 papers
- RPGRIP1 (RPGR interacting protein 1): score 0.31; GENOMICS_ENGLAND; 0 papers
- TMEM107 (transmembrane protein 107): score 0.31; GENOMICS_ENGLAND; 1 papers
- KIF14 (kinesin family member 14): score 0.30; GENOMICS_ENGLAND; 0 papers
- NPHP3 (nephrocystin 3): score 0.30; GENOMICS_ENGLAND; 0 papers
- WDPCP (WD repeat containing planar cell polarity effector): score 0.30; GENOMICS_ENGLAND; 1 papers
- CSPP1 (centrosome and spindle pole associated protein 1): score 0.30; GENOMICS_ENGLAND; 3 papers
- HYLS1 (HYLS1 centriolar and ciliogenesis associated): score 0.30; GENOMICS_ENGLAND; 0 papers

UMLS: C3714506
